PTF1A (pancreas associated transcription factor 1a)
Homo sapiens, ChEA3 tissue library, retina

Content: genes co-expressed with the factor in samples of this tissue

Co-expressed genes (299):
PLXNC1 NWD2 FOXN4 CCNA1 PAX6 CUX2 ENKUR CNR1 TRIM45 TEKT2 PURG AGPAT4 TRIM24 SCUBE3 RP11-248C1.3 ADGRL2 TRIM71 FZD5 EPHA5 ARHGEF26 JAKMIP2 CEP41 ZHX2 TAC1 PRDM13
NAALAD2 LRRN3 PTPRO FGFBP3 MYB NPY5R TFDP2 ARHGAP21 TOX SCN3A KCNMB4 LGR5 ZNF311 FNBP1L DTX4 STOX2 SORCS1 P2RY12 SPAG17 VASH2 MAPK8 RNF175 NEUROG2 ZFTA ADGRA1
CTC-278L1.1 SOX2 TMEM218 S1PR3 SESTD1 TMTC2 MARCKS PHTF1 XPR1 DMTF1 GLYATL1P2 ZC2HC1A PDE7A ZNF662 PTPRD RP11-488L18.6 ZNF117 TMEM178A NEK3 RIMS3 CCDC14 PLEKHG1 PTPRQ GRIA2 MACROH2A2
SLC4A8 RP11-524C21.1 ZNF84 RCBTB2 MEIS1 TTC14 RSPH9 CNIH2 NR2E1 STX7 ERV3-1 GLI1 CNTN5 CCDC34 MSANTD3-TMEFF1 CAVIN4 NDST4 TUBA1A SENP7 COL2A1 PRSS45P WDR48 HECTD2 ADGRB3 FUT9
CAMK4 NKTR ZNF248 TMEM169 PLPPR1 MIR1915HG CTD-2517O10.5 SEMA6A C8orf44 GRIP1 ZNF704 POU3F2 PPIEL DLL1 ZNF300 LGR4 ZBTB10 SMIM18 NRARP CLVS1 CXCR4 TENM4 NHLRC3 PCDHB15 KIAA0408
PGM2L1 C14orf39 RNF144A SMTNL1 ATP6V1B1 BCL7A GPR161 KIDINS220 MTNR1A TMTC4 KIF5C TNKS ZFP62 HNRNPA1L2 MAP3K7 CYP2C8 SOX11 MTERF2 FYN RP11-213G2.5 ADGRA3 FSTL4 KALRN C2CD5 RP3-403A15.5
MEX3A WDR19 CYP2R1 ZIC2 ADAM1A TSTD2 MSH5-SAPCD1 SFPQ NSD3 STMN1 SRGAP3 E2F5 SLC10A7 MTMR9LP NASP SNCAIP MAGI1 ANAPC4 GREB1 ZSCAN9 HNRNPDL RP4-635E18.9 REEP1 SKIDA1 CPAP
GTF2IP1 TPTE2P1 STMN2 CHD4 TFAP2D MYO16 RIMKLB BCHE CDH12P2 PCGF3 THSD7A FGF9 UBR5 MSANTD2 PGAP1 ZBTB39 TIA1 RNF10P1 PTMA RGS17 COL9A1 SLCO5A1 SPSB4 RP11-488L18.3 NHLH2
TRDMT1 AIF1L CPSF6 TMEFF1 TEKT1 MVB12B NSUN6 TAS2R5 RBM4B LRRTM3 TAFA2 NKAIN1 DENND11 RNPC3 LRRTM2 TTC23L CREB1 TUBB2B PLEKHA1 CDC7 PSD2 PRSS42P SALL4P7 ZNF697 DPY19L2
CCDC39 HMGCR GLI3 PROKR1 ZDHHC11 E2F8 EIF3EP1 KLHL7 MAB21L1 ACVR2B CTD-2195M15.1 ASCL1 ZIC5 WDR27 UBXN2B ANKRD50 HNRNPH1 SULT1C4 LRRC55 CREBZF GNG2 ZNF608 C2orf68 SLITRK5 PCDHB12
TRIM13 MARCKSL1 CEP170 PTCH1 NBPF12 NAA16 RBM5 STAG3 MMP16 TENM3 ZNF22 ARGLU1 RBM17 SMARCAD1 CCDC112 RFX3 WASF1 OR7E7P RP11-551L14.8 LGR6 ANKRD20A2P DNAI1 ANKRD10 BARHL2 CTC-493P15.2
PHIP MASP2 TEX26 ZKSCAN7 POU6F2 RP11-562I5.1 AC068134.10 PPP1R14C SREK1 CNTRL BTNL2 CRACD STX18 PCDHB18P RP11-142C4.4 MSH4 PNISR FXYD6 AGAP4 ZSWIM5 REV1 CALM2 EBF3 MED28
